cfa-miR-506
Canis lupus familiaris, miRDB v6.0

Method: targets predicted by MirTarget, scored from 50 to 100; a score above 80 is most likely real

Predicted targets, score 80 to 90 (18):
COPS3, SCD, LAMP1, LRRC3B, METTL5, RNGTT, DOP1A, YIPF6, ZNF410, LOC100688011, OPRL1, DCAF7, COL4A6, HMGN4, ZNF10, ERAP2, ALDH6A1, GPATCH2L

Predicted targets, score 90 to 100 (3):
MFAP3, SHC4, ARIH1

Transcript models since retired from RefSeq, score 80 or more (34):
- XM_003431647
- XM_005618263
- XM_005623479
- XM_005624646
- XM_005630286
- XM_005634346
- XM_005634347
- XM_005634348
- XM_005634349
- XM_005635327
- XM_005635328
- XM_005636040
- XM_005636041
- XM_005641432
- XM_005642197
- XM_014107772
- XM_014107773
- XM_014107780
- XM_014107781
- XM_014107782
- XM_014107783
- XM_014107784
- XM_014109359
- XM_014109580
- XM_014111650
- XM_014118124
- XM_014119224
- XM_014120254
- XM_014120255
- XM_014120625
- XM_532215
- XM_537472
- XM_541498
- XM_845861
